# neuromuscular disease

Organism: Xenopus laevis
Source: Alliance of Genome Resources disease annotations
Further genes annotated only to more specific terms: 1015
Evidence codes: IEA electronic annotation

A neuropathy that affect the nerves that control the voluntary muscles.

Associated genes (8):
- dhx16.S (DEAH-box helicase 16 S homeolog): implicated via orthology, IEA based on DHX16 (Hsa)
- gpi.L (glucose-6-phosphate isomerase L homeolog): implicated via orthology, IEA based on GPI (Hsa)
- gpi.S (glucose-6-phosphate isomerase S homeolog): implicated via orthology, IEA based on GPI (Hsa)
- nrcam.L (neuronal cell adhesion molecule L homeolog): implicated via orthology, IEA based on NRCAM (Hsa)
- nrcam.S (neuronal cell adhesion molecule S homeolog): implicated via orthology, IEA based on NRCAM (Hsa)
- rfc4.L (replication factor C subunit 4 L homeolog): implicated via orthology, IEA based on RFC4 (Hsa)
- trpv4.L (transient receptor potential cation channel, subfamily V, member 4 L homeolog): implicated via orthology, IEA based on TRPV4 (Hsa)
- trpv4.S (transient receptor potential cation channel, subfamily V, member 4 S homeolog): implicated via orthology, IEA based on TRPV4 (Hsa)

Identifier: DOID:440
Synonyms: neuromuscular diseases; NEUROMUSCULAR DISORDER
Parent terms: is a musculoskeletal system disease; is a neuropathy
Child terms with annotated genes: congenital hypomyelinating neuropathy (4); muscular disease (759); Charcot-Marie-Tooth disease (112); motor neuron disease (191); neuromuscular junction disease (57); chronic fatigue syndrome (16)
